Organism: Homo sapiens
Source: miEAA, miRWalk GO mature

microRNAs (9):
- hsa-miR-330-5p
- hsa-miR-335-5p
- hsa-miR-125b-5p
- hsa-miR-199a-5p
- hsa-miR-26a-5p
- hsa-miR-125a-5p
- hsa-miR-26b-5p
- hsa-miR-223-3p
- hsa-miR-346

microRNA set: GO0045835 negative regulation of meiosis
